Organism: Homo sapiens
Source: CellMarker 2.0
Tissue: Undefined
Condition: Esophageal Squamous Cell Carcinoma

Marker genes (2):
- CCL5 (C-C motif chemokine ligand 5): experiment (PMID 34697289)
- CXCL13 (C-X-C motif chemokine ligand 13): experiment (PMID 34697289)

Cell type: Immuneendothelial cell, Undefined, Esophageal Squamous Cell Carcinoma
Cell Ontology: CL:0000115
Papers: Dissecting the single-cell transcriptome network in patients with esophageal squamous cell carcinoma receiving operative paclitaxel plus platinum chemotherapy. Oncogenesis 2021 (PMID 34697289)
